Relations of Homo sapiens EWSR1 in curated interaction databases, through Pathway Commons (part 1 of 2)

EWSR1 interacts with AAR2 (BioGRID) [PMID 28515276]; ABCE1 (BioGRID) [PMID 25659154]; ABL1 (IntAct/BioGRID) [PMID 25852190]; ACAA2 (BioGRID) [PMID 26344197]; ACAT1 (BioGRID) [PMID 26344197]; ACE (IntAct/BioGRID) [PMID 24502978, 24999758]; ACE2 (BioGRID) [PMID 36057605]; ACOT7 (IntAct) [PMID 24502978]; ACSBG1 (IntAct) [PMID 24502978]; ACTL6A (IntAct/BioGRID/HPRD) [PMID 16189514]; ACTR1B (BioGRID) [PMID 29884807]; AGR2 (BioGRID) [PMID 30575818]; AGRN (BioGRID) [PMID 29872149]; AGT (IntAct/BioGRID/HPRD) [PMID 16189514]; AHCY (BioGRID) [PMID 24999758]; AHSA1 (IntAct/BioGRID) [PMID 24502978, 24999758]; AKAP8 (BioGRID) [PMID 24999758, 29884807]; ALDOC (BioGRID) [PMID 24999758]; ALYREF (BioGRID) [PMID 24999758]; AMOT (BioGRID) [PMID 24999758]; ANO1 (BioGRID) [PMID 24999758]; ANP32B (BioGRID) [PMID 24999758]; ANP32E (BioGRID) [PMID 24999758]; ANXA11 (BioGRID) [PMID 21516116]; ANXA2 (BioGRID) [PMID 24999758, 26344197].
EWSR1 interacts with ANXA6 (BioGRID) [PMID 24999758]; APEX1 (BioGRID) [PMID 28986522]; API5 (BioGRID) [PMID 24999758]; ARAF (BioGRID) [PMID 29777862]; ARFIP2 (BioGRID) [PMID 24999758]; ARGLU1 (BioGRID) [PMID 24999758]; ARHGAP17 (BioGRID) [PMID 24999758]; ARHGDIA (IntAct/BioGRID) [PMID 17353931, 24999758]; ARID1A (BioGRID) [PMID 24999758, 30962207]; ARIH2 (BioGRID) [PMID 31253590]; ATAD2 (IntAct) [PMID 24502978]; ATF1 (BioGRID) [PMID 21988832, 24981860, 24999758, 29884807, 35831314]; ATF3 (BioGRID) [PMID 24999758]; ATF7IP (BioGRID) [PMID 24999758]; ATG16L1 (BioGRID) [PMID 30196744]; ATN1 (IntAct/BioGRID/HPRD) [PMID 16713569, 24999758]; ATP1B3 (BioGRID) [PMID 24999758]; ATPAF2 (IntAct/BioGRID) [PMID 25416956, 25910212, 31515488]; ATXN3 (IntAct/BioGRID/HPRD) [PMID 16713569, 32814053]; BAD (IntAct/BioGRID/HPRD) [PMID 16189514]; BAG3 (BioGRID) [PMID 24999758]; BAG6 (BioGRID) [PMID 24999758]; BAP1 (BioGRID) [PMID 35446349]; BARD1 (BioGRID/HPRD) [PMID 12183411]; BCAR1 (IntAct) [PMID 28007913].
EWSR1 interacts with BCL9 (BioGRID) [PMID 24999758]; BCL9L (BioGRID) [PMID 24999758]; BCORL1 (BioGRID) [PMID 24999758]; BICRA (BioGRID) [PMID 24999758]; BLZF1 (IntAct/BioGRID) [PMID 20211142]; BMI1 (BioGRID) [PMID 24457600]; BMP4 (BioGRID) [PMID 27684187]; BNIP3L (IntAct/BioGRID/HPRD) [PMID 16189514]; BRCA1 (IntAct/BioGRID) [PMID 26831064, 29656893]; BRD4 (BioGRID) [PMID 35987950]; BRD7 (BioGRID) [PMID 30940648]; BRD8 (BioGRID) [PMID 24999758]; BRME1 (IntAct/BioGRID/HPRD) [PMID 16189514]; BSG (BioGRID) [PMID 24999758]; BTK (BioGRID/HPRD) [PMID 9201297]; BTN2A1 (HPRD) [PMID 16189514]; BTRC (BioGRID) [PMID 36199071]; C11orf16 (IntAct/BioGRID/HPRD) [PMID 16189514]; C11orf58 (BioGRID) [PMID 24999758]; C15orf39 (BioGRID) [PMID 24999758]; C1orf131 (BioGRID) [PMID 24999758]; C1orf198 (BioGRID) [PMID 24999758]; C1orf35 (BioGRID) [PMID 24999758]; C1orf52 (BioGRID) [PMID 24999758]; C9orf78 (BioGRID) [PMID 24999758].
EWSR1 interacts with CA2 (BioGRID) [PMID 24999758]; CACYBP (BioGRID) [PMID 24999758]; CAD (BioGRID) [PMID 29884807]; CALM1 (BioGRID/HPRD) [PMID 9341188]; CALM2 (BioGRID/HPRD) [PMID 9341188]; CALM3 (BioGRID/HPRD) [PMID 9341188]; CALR (BioGRID) [PMID 24999758]; CAND1 (IntAct/BioGRID) [PMID 21145461]; CANX (BioGRID) [PMID 24999758]; CAPN13 (IntAct/BioGRID) [PMID 28514442]; CAPZB (BioGRID) [PMID 35271311]; CASC3 (BioGRID) [PMID 24999758]; CBR3 (BioGRID) [PMID 24999758]; CCAR2 (BioGRID) [PMID 29884807]; CCDC124 (BioGRID) [PMID 24999758]; CCDC43 (BioGRID) [PMID 24999758]; CCDC50 (BioGRID) [PMID 24999758]; CCDC7 (IntAct/BioGRID/HPRD) [PMID 16189514]; CCDC8 (BioGRID) [PMID 24711643]; CCDC91 (IntAct/BioGRID/HPRD) [PMID 16189514]; CCND1 (BioGRID) [PMID 24999758]; CCNF (BioGRID) [PMID 36114006]; CD177 (IntAct/BioGRID/HPRD) [PMID 16189514]; CD247 (IntAct) [PMID 24502978]; CD2BP2 (IntAct/BioGRID) [PMID 17353931, 29884807].
EWSR1 interacts with CD81 (BioGRID) [PMID 23463506]; CDC37 (BioGRID) [PMID 24999758]; CDC5L (IntAct) [PMID 20467437]; CDCA2 (BioGRID) [PMID 24999758]; CDCA5 (BioGRID) [PMID 24999758]; CDCA8 (BioGRID) [PMID 24999758]; CDK12 (BioGRID) [PMID 21988832, 24999758]; CDK9 (BioGRID) [PMID 26209609]; CDV3 (BioGRID) [PMID 24999758]; CEACAM5 (BioGRID/HPRD) [PMID 16189514]; CEBPA (BioGRID) [PMID 18239623]; CECR2 (BioGRID) [PMID 24999758]; CELF1 (BioGRID) [PMID 29395067]; CEP55 (BioGRID) [PMID 24999758]; CEP85 (BioGRID) [PMID 24999758]; CETP (IntAct/BioGRID/HPRD) [PMID 16189514]; CFAP298 (IntAct) [PMID 35914814]; CFDP1 (IntAct/BioGRID/HPRD) [PMID 16189514, 24999758]; CFLAR (IntAct) [PMID 24502978]; CFTR (IntAct) [PMID 31324722, 36012204]; CHAF1A (BioGRID) [PMID 24999758]; CHD3 (BioGRID) [PMID 28977666]; CHD4 (BioGRID) [PMID 28977666]; CHERP (BioGRID) [PMID 21988832]; CHMP5 (BioGRID) [PMID 24999758].
EWSR1 interacts with CHTF8 (BioGRID) [PMID 24999758]; CIAPIN1 (BioGRID) [PMID 24999758]; CIAPIN1P (BioGRID) [PMID 24999758]; CIC (BioGRID) [PMID 24999758]; CKAP4 (BioGRID) [PMID 24999758]; CLIC1 (BioGRID) [PMID 24999758]; CLINT1 (BioGRID) [PMID 29884807]; CMC4 (IntAct) [PMID 16189514]; CNST (IntAct/BioGRID/HPRD) [PMID 16189514]; COL5A2 (BioGRID) [PMID 24999758]; COPRS (BioGRID) [PMID 24999758]; COPS3 (BioGRID) [PMID 24999758]; COPS5 (IntAct/BioGRID) [PMID 21145461]; COPS6 (IntAct/BioGRID) [PMID 21145461]; COPS7B (BioGRID) [PMID 24999758]; CPNE2 (BioGRID) [PMID 35271311]; CPSF6 (IntAct/BioGRID/HPRD) [PMID 16055720, 16189514, 35831314]; CPSF7 (IntAct/BioGRID/HPRD) [PMID 16055720, 16189514, 24999758]; CREB5 (BioGRID) [PMID 24999758]; CREBBP (BioGRID/HPRD) [PMID 12459554, 24999758, 32238831]; CRTC3 (BioGRID) [PMID 24999758]; CSRP2 (BioGRID) [PMID 24999758]; CSTF2 (BioGRID) [PMID 24999758]; CSTF2T (BioGRID) [PMID 24999758]; CTBP1 (BioGRID) [PMID 36688959].
EWSR1 interacts with CTNNB1 (BioGRID) [PMID 27684187]; CTNNBL1 (BioGRID) [PMID 24999758]; CTTN (BioGRID) [PMID 24999758]; CUEDC2 (IntAct/BioGRID/HPRD) [PMID 16189514, 24999758]; CUL1 (IntAct/BioGRID) [PMID 21145461]; CUL2 (IntAct/BioGRID) [PMID 21145461, 29884807]; CUL3 (IntAct/BioGRID) [PMID 21145461, 35563538]; CUL4A (IntAct/BioGRID) [PMID 21145461]; CUL4B (IntAct/BioGRID) [PMID 21145461, 28225217, 30945288]; CUL5 (IntAct/BioGRID) [PMID 21145461]; CUL7 (BioGRID) [PMID 24711643]; CWC15 (BioGRID) [PMID 24999758]; CXADR (IntAct/BioGRID/HPRD) [PMID 16189514]; DACH1 (BioGRID) [PMID 24999758]; DAZAP1 (BioGRID/HPRD) [PMID 16055720, 24999758]; DCAF4 (BioGRID) [PMID 37689310]; DCUN1D1 (IntAct/BioGRID) [PMID 21145461]; DDB1 (BioGRID) [PMID 24999758]; DDIT3 (BioGRID) [PMID 30962207]; DDRGK1 (BioGRID) [PMID 32807901]; DDX1 (BioGRID) [PMID 35831314]; DDX17 (BioGRID) [PMID 24999758, 29884807, 35831314]; DDX20 (BioGRID) [PMID 29884807]; DDX23 (BioGRID) [PMID 29884807]; DDX3X (BioGRID) [PMID 29884807, 35831314].
EWSR1 interacts with DDX5 (BioGRID) [PMID 29884807, 35831314]; DENND2A (BioGRID) [PMID 24999758]; DENR (BioGRID) [PMID 24999758]; DFFA (IntAct/BioGRID/HPRD) [PMID 16189514]; DGCR8 (BioGRID) [PMID 24999758]; DHX15 (BioGRID) [PMID 35831314]; DHX9 (IntAct/BioGRID) [PMID 16740692, 24502978, 24999758, 29884807]; DICER1 (IntAct) [PMID 21858095]; DISC1 (IntAct/BioGRID) [PMID 29961565]; DMRTB1 (BioGRID/HPRD) [PMID 16189514]; DNAJB1 (BioGRID) [PMID 24999758]; DNAJB3 (IntAct/BioGRID/HPRD) [PMID 16189514]; DNAJC8 (BioGRID) [PMID 24999758]; DNASE1L3 (IntAct) [PMID 24502978]; DNHD1 (IntAct) [PMID 24502978]; DNTTIP1 (BioGRID) [PMID 24999758]; DTX2 (BioGRID) [PMID 35198878]; DYNLL2 (IntAct/BioGRID/HPRD) [PMID 16189514]; E2F8 (IntAct/BioGRID) [PMID 20211142]; ECD (IntAct/BioGRID) [PMID 20211142]; EDF1 (BioGRID) [PMID 24999758]; EEF1B2 (BioGRID) [PMID 24999758]; EEF1G (IntAct) [PMID 24502978]; EFTUD2 (BioGRID) [PMID 28515276]; EGFR (BioGRID) [PMID 24797263].
EWSR1 interacts with EIF1B (IntAct) [PMID 17353931]; EIF2AK4 (IntAct) [PMID 16189514]; EIF2S1 (BioGRID) [PMID 24999758]; EIF4ENIF1 (BioGRID) [PMID 24999758]; EIF4H (BioGRID) [PMID 24999758, 26344197]; EIF5A (IntAct/BioGRID) [PMID 24502978, 24999758]; EIF5A2 (BioGRID) [PMID 24999758]; EIF5AL1 (BioGRID) [PMID 24999758]; ELAVL1 (BioGRID) [PMID 19322201, 29395067]; ELAVL3 (IntAct/BioGRID/HPRD) [PMID 16189514]; ELAVL4 (IntAct/BioGRID/HPRD) [PMID 16189514]; ELF3 (IntAct) [PMID 17353931]; ELK1 (BioGRID) [PMID 9010223]; EMD (BioGRID) [PMID 24999758]; EN2 (BioGRID) [PMID 24999758]; EP300 (IntAct/DIP/BioGRID) [PMID 18509338, 21988832, 24999758, 33742100]; EPAS1 (BioGRID) [PMID 21988832]; ERC1 (BioGRID) [PMID 24999758]; ERCC5 (IntAct/BioGRID/HPRD) [PMID 16713569]; ERICH1 (BioGRID) [PMID 24999758]; ERLIN2 (BioGRID) [PMID 24999758]; ESR1 (IntAct/BioGRID) [PMID 21182205, 33731348]; ESS2 (BioGRID) [PMID 24999758]; ESYT3 (BioGRID) [PMID 24999758]; ETS2 (BioGRID) [PMID 24999758].
EWSR1 interacts with ETV3 (BioGRID) [PMID 24999758]; EYA3 (BioGRID) [PMID 24999758]; EZH2 (IntAct/BioGRID) [PMID 20211142, 24457600]; FAM114A2 (BioGRID) [PMID 24999758]; FAM131C (IntAct/BioGRID/HPRD) [PMID 16189514]; FAM168A (BioGRID) [PMID 24999758]; FAM50A (BioGRID) [PMID 24999758]; FASN (IntAct/BioGRID/HPRD) [PMID 16189514]; FBP1 (BioGRID) [PMID 32041737]; FBRS (BioGRID) [PMID 24999758]; FHL1 (BioGRID) [PMID 24999758]; FKBP3 (BioGRID) [PMID 24999758]; FKBP4 (BioGRID) [PMID 24999758]; FLI1 (BioGRID/HPRD) [PMID 8604338, 10827180, 14534527, 30962207]; FMR1 (IntAct) [PMID 32525608]; FN1 (BioGRID) [PMID 19738201]; FNBP4 (BioGRID) [PMID 24999758]; FOXC1 (BioGRID) [PMID 34551306]; FUS (IntAct/BioGRID) [PMID 21988832, 23975937, 24981860, 24999758, 29884807, 35831314]; FXR2 (IntAct/BioGRID) [PMID 20211142, 21653829]; GABARAP (IntAct) [PMID 20562859]; GABARAPL1 (IntAct) [PMID 20562859]; GABARAPL2 (IntAct) [PMID 20562859]; GAPDH (BioGRID) [PMID 24999758]; GATA4 (BioGRID) [PMID 35182466].
EWSR1 interacts with GATA6 (BioGRID) [PMID 24999758]; GEMIN4 (BioGRID) [PMID 29884807]; GEMIN5 (BioGRID) [PMID 22939629]; GIPC1 (BioGRID) [PMID 24999758]; GLDC (BioGRID) [PMID 34244482]; GLO1 (BioGRID) [PMID 24999758]; GLRX3 (BioGRID) [PMID 24999758]; GLUD1 (BioGRID) [PMID 35831314]; GMEB2 (BioGRID) [PMID 24999758]; GMNN (BioGRID) [PMID 24999758]; GNPDA1 (IntAct/BioGRID/HPRD) [PMID 16189514]; GOLGB1 (BioGRID) [PMID 24999758]; GORASP2 (BioGRID) [PMID 22939629, 26344197]; GOT2 (BioGRID) [PMID 29884807]; GPALPP1 (BioGRID) [PMID 24999758]; GPATCH11 (BioGRID) [PMID 24999758]; GPATCH8 (BioGRID) [PMID 24999758]; GPBP1L1 (IntAct/BioGRID/HPRD) [PMID 16189514]; GPC6 (HPRD) [PMID 16189514]; GRWD1 (BioGRID) [PMID 24999758]; GSK3A (BioGRID) [PMID 27684187]; GSK3B (IntAct/BioGRID) [PMID 17353931]; GTF2A1 (BioGRID) [PMID 24999758]; GTF2E1 (BioGRID) [PMID 24999758]; GTF2F2 (BioGRID) [PMID 24999758].
EWSR1 interacts with GTF2I (BioGRID) [PMID 24999758]; GTPBP4 (BioGRID) [PMID 24999758]; GYPA (IntAct) [PMID 1587806]; H1-3 (BioGRID) [PMID 24999758]; H2AZ2 (IntAct/BioGRID) [PMID 24502978, 24999758]; H2BC15 (IntAct/BioGRID) [PMID 20211142]; H4C1 (IntAct/BioGRID) [PMID 24502978, 30804502]; H4C11 (IntAct/BioGRID) [PMID 24502978, 30804502]; H4C12 (IntAct/BioGRID) [PMID 24502978, 30804502]; H4C13 (IntAct/BioGRID) [PMID 24502978, 30804502]; H4C14 (IntAct/BioGRID) [PMID 24502978, 30804502]; H4C15 (IntAct/BioGRID) [PMID 24502978, 30804502]; H4C16 (IntAct/BioGRID) [PMID 24502978, 30804502]; H4C2 (IntAct/BioGRID) [PMID 24502978, 30804502]; H4C3 (IntAct/BioGRID) [PMID 24502978, 30804502]; H4C4 (IntAct/BioGRID) [PMID 24502978, 30804502]; H4C5 (IntAct/BioGRID) [PMID 24502978, 30804502]; H4C6 (IntAct/BioGRID) [PMID 24502978, 30804502]; H4C8 (IntAct/BioGRID) [PMID 24502978, 30804502]; H4C9 (IntAct/BioGRID) [PMID 24502978, 30804502]; HAS1 (BioGRID) [PMID 22939629]; HAX1 (BioGRID) [PMID 22939629]; HBP1 (IntAct/BioGRID/HPRD) [PMID 16713569]; HDAC2 (BioGRID) [PMID 22939629, 30737378]; HDAC3 (IntAct/BioGRID) [PMID 20211142].
EWSR1 interacts with HDAC6 (BioGRID) [PMID 35676659]; HDGF (BioGRID) [PMID 24999758]; HDGFL2 (BioGRID) [PMID 24999758]; HDLBP (BioGRID) [PMID 36244648]; HERPUD1 (IntAct/BioGRID/HPRD) [PMID 16189514]; HEXIM1 (BioGRID) [PMID 29845934]; HEY1 (BioGRID) [PMID 27129302]; HINT1 (BioGRID) [PMID 24999758]; HIP1R (BioGRID) [PMID 26344197]; HLTF (IntAct/BioGRID) [PMID 20211142]; HMBS (BioGRID) [PMID 24999758]; HMGA1 (IntAct/BioGRID/HPRD) [PMID 16189514]; HMGB1 (BioGRID) [PMID 24999758]; HMGB3 (BioGRID) [PMID 24999758]; HMGN4 (IntAct/BioGRID) [PMID 20211142]; HNF1B (BioGRID) [PMID 27684187]; HNF4A (BIND) [PMID 14988562]; HNRNPA1 (BioGRID) [PMID 22446626, 25324306, 29884807, 34079125]; HNRNPA2B1 (BioGRID) [PMID 29884807]; HNRNPA3 (IntAct/BioGRID) [PMID 24502978, 24999758, 29884807]; HNRNPAB (BioGRID) [PMID 24999758]; HNRNPCL2 (IntAct) [PMID 24502978]; HNRNPD (BioGRID) [PMID 24999758, 26318153]; HNRNPDL (BioGRID) [PMID 24999758, 35831314]; HNRNPF (BioGRID) [PMID 29884807].
EWSR1 interacts with HNRNPH1 (IntAct/BioGRID) [PMID 24502978, 29884807, 35831314]; HNRNPH3 (BioGRID) [PMID 24999758]; HNRNPK (BioGRID) [PMID 29884807]; HNRNPL (BioGRID) [PMID 29884807]; HNRNPM (BioGRID) [PMID 29884807, 35831314]; HNRNPR (BioGRID) [PMID 29884807]; HNRNPU (IntAct/BioGRID) [PMID 24502978, 35831314]; HNRNPUL1 (BioGRID) [PMID 21988832, 29884807, 35831314]; HPRT1 (BioGRID) [PMID 24999758]; HRNR (BioGRID) [PMID 24999758]; HSF1 (BioGRID) [PMID 36339263]; HSPA1A (BioGRID) [PMID 29884807]; HSPA1B (BioGRID) [PMID 29884807]; HSPA2 (IntAct/BioGRID/HPRD) [PMID 16713569]; HSPA5 (BioGRID) [PMID 24189400]; HSPA7 (BioGRID) [PMID 29884807]; HSPA8 (BioGRID) [PMID 29884807]; HSPE1 (BioGRID) [PMID 24999758]; HTATSF1 (BioGRID) [PMID 24999758]; HTT (IntAct) [PMID 32814053]; HYOU1 (BioGRID) [PMID 24999758]; IGBP1 (BioGRID) [PMID 24999758]; IGBP1P1 (BioGRID) [PMID 24999758]; IGF2R (BioGRID) [PMID 24999758]; IGHM (BioGRID) [PMID 24999758].
EWSR1 interacts with IL16 (BioGRID) [PMID 24999758]; ILF2 (BioGRID) [PMID 24999758, 29884807, 35831314]; ILF3 (BioGRID) [PMID 29884807, 35831314]; ILK (IntAct/BioGRID) [PMID 17353931]; INCENP (BioGRID) [PMID 24999758]; INS (BioGRID) [PMID 32457219]; IQANK1 (IntAct) [PMID 24502978]; IRF3 (IntAct/BioGRID) [PMID 20211142]; ITCH (BioGRID/HPRD) [PMID 16055720, 35831314]; ITFG1 (BioGRID) [PMID 25437307]; ITGA4 (BioGRID) [PMID 22623428]; ITGA5 (BioGRID) [PMID 22939629]; ITGB5 (BioGRID) [PMID 21988832]; JMJD6 (IntAct) [PMID 24498420]; JUN (IntAct/BioGRID) [PMID 14550555, 24999758, 25609649]; KAT5 (IntAct/DIP) [PMID 18509338]; KCND3 (BioGRID) [PMID 17725712]; KCNMB1 (IntAct/BioGRID/HPRD) [PMID 16189514]; KCTD12 (BioGRID) [PMID 24999758]; KDM5C (IntAct/BioGRID) [PMID 24981860]; KEL (IntAct/BioGRID/HPRD) [PMID 16189514]; KHDC4 (BioGRID) [PMID 24999758]; KHDRBS1 (BioGRID) [PMID 24999758, 29884807]; KHDRBS2 (IntAct/BioGRID/HPRD) [PMID 16189514, 31515488]; KIAA1143 (BioGRID) [PMID 24999758].
EWSR1 interacts with KIF2A (BioGRID) [PMID 24999758]; KMT2A (BioGRID) [PMID 24999758]; KPNA2 (BioGRID) [PMID 24999758]; KRR1 (IntAct/BioGRID) [PMID 16189514]; KRT16 (BioGRID) [PMID 24999758]; KRT2 (BioGRID) [PMID 24999758]; KRT6B (BioGRID) [PMID 24999758]; KXD1 (IntAct/BioGRID/HPRD) [PMID 16189514]; LAMP1 (BioGRID) [PMID 24999758]; LAMP2 (BioGRID) [PMID 24999758]; LARP7 (BioGRID) [PMID 29845934]; LCOR (IntAct/BioGRID/HPRD) [PMID 16189514]; LDHB (BioGRID) [PMID 24999758]; LENG1 (BioGRID) [PMID 24999758]; LILRA2 (HPRD) [PMID 16189514]; LILRA3 (IntAct/BioGRID) [PMID 16189514]; LIN37 (BioGRID) [PMID 24999758]; LNPEP (BioGRID) [PMID 24999758]; LRP1B (BioGRID) [PMID 24999758]; LRPPRC (IntAct) [PMID 24502978]; LRRC59 (BioGRID) [PMID 24999758]; LRRK2 (IntAct) [PMID 31046837]; MACROH2A1 (IntAct) [PMID 24502978]; MAGEA11 (IntAct/BioGRID/HPRD) [PMID 16189514]; MALL (BioGRID) [PMID 33961781].
EWSR1 interacts with MAML1 (BioGRID) [PMID 24999758]; MAP1LC3A (IntAct) [PMID 20562859]; MAP1LC3B (IntAct) [PMID 20562859]; MAPK1IP1L (IntAct/BioGRID/HPRD) [PMID 16189514, 21988832, 25416956]; MAPRE1 (BioGRID) [PMID 24999758]; MAPT (IntAct/BioGRID) [PMID 24999758, 26269332, 35063084]; MARCKS (BioGRID) [PMID 24999758]; MARCKSL1 (BioGRID) [PMID 24999758]; MATK (IntAct/BioGRID/HPRD) [PMID 16189514]; MATR3 (IntAct/BioGRID) [PMID 26496610, 29884807]; MAZ (BioGRID) [PMID 24999758]; MBD3 (BioGRID) [PMID 22939629]; MBIP (BioGRID) [PMID 24999758]; MCAT (BioGRID) [PMID 22939629]; MCM2 (BioGRID) [PMID 25963833]; MDC1 (IntAct/BioGRID) [PMID 29656893]; MDFI (IntAct/BioGRID/HPRD) [PMID 16189514]; MED15 (BioGRID) [PMID 24999758]; MED26 (BioGRID) [PMID 24999758]; MED4 (BioGRID) [PMID 24999758]; MED8 (BioGRID) [PMID 24999758]; MEGF11 (BioGRID) [PMID 24999758]; MEN1 (BioGRID) [PMID 35850772]; MEPCE (BioGRID) [PMID 29845934]; METTL14 (IntAct/BioGRID) [PMID 29507755].
EWSR1 interacts with METTL3 (IntAct/BioGRID) [PMID 29507755]; MFAP1 (BioGRID) [PMID 24999758]; MIA3 (BioGRID) [PMID 24999758]; MKI67 (IntAct/BioGRID) [PMID 26949251]; MLX (BioGRID) [PMID 24999758]; MNS1 (IntAct/BioGRID/HPRD) [PMID 16189514]; MRPL39 (BioGRID) [PMID 35271311]; MRPL57 (BioGRID) [PMID 22939629]; MRPS18B (IntAct/BioGRID/HPRD) [PMID 16189514, 22939629]; MRPS9 (BioGRID) [PMID 22939629]; MSC (IntAct/BioGRID/HPRD) [PMID 16189514]; MSN (BioGRID) [PMID 24999758]; MTCH1 (BioGRID) [PMID 22939629]; MTCH2 (BioGRID) [PMID 27684187]; MTCP1 (BioGRID/HPRD) [PMID 16189514]; MTMR9 (IntAct/BioGRID/HPRD) [PMID 16189514]; MVK (IntAct/BioGRID/HPRD) [PMID 16189514, 31515488]; MYBL2 (BioGRID) [PMID 24999758]; MYC (BioGRID) [PMID 35013218, 36424410]; MYCN (BioGRID) [PMID 35013218]; MYL6 (IntAct/BioGRID/HPRD) [PMID 16189514]; MYO1F (IntAct/BioGRID/HPRD) [PMID 16189514]; MYOZ2 (IntAct/BioGRID/HPRD) [PMID 16189514]; NACA (BioGRID) [PMID 24999758]; NAP1L1 (IntAct) [PMID 24502978].
EWSR1 interacts with NBPF3 (IntAct/BioGRID) [PMID 16189514]; NCOA3 (BioGRID) [PMID 24999758]; NCOA6 (BioGRID) [PMID 24999758]; NCOR1 (BioGRID) [PMID 24999758]; NCSTN (BioGRID) [PMID 24999758]; NDRG1 (IntAct/BioGRID/HPRD) [PMID 17220478]; NDUFA5 (BioGRID) [PMID 22939629]; NDUFB1 (IntAct/BioGRID/HPRD) [PMID 16189514]; NDUFV1 (IntAct/BioGRID/HPRD) [PMID 16189514]; NEDD8 (IntAct/BioGRID) [PMID 21145461]; NEIL3 (BioGRID) [PMID 35031058]; NFRKB (BioGRID) [PMID 24999758]; NGB (BioGRID) [PMID 31405213]; NINL (IntAct/BioGRID) [PMID 16189514]; NIPBL (BioGRID) [PMID 24999758]; NKX2-5 (BioGRID) [PMID 24999758]; NLE1 (IntAct/BioGRID/HPRD) [PMID 16189514]; NLGN1 (IntAct) [PMID 24502978]; NOLC1 (IntAct) [PMID 24502978]; NOMO1 (BioGRID) [PMID 24999758]; NOMO2 (BioGRID) [PMID 24999758]; NOMO3 (BioGRID) [PMID 24999758]; NONO (BioGRID) [PMID 21988832]; NOPCHAP1 (BioGRID) [PMID 24999758]; NPM1 (IntAct/BioGRID) [PMID 24502978, 24999758].